Organism: Xenopus tropicalis
Source: Alliance of Genome Resources disease annotations
Evidence codes: IEA electronic annotation

Associated genes (1):
- rps26 (ribosomal protein S26): implicated via orthology, IEA based on RPS26 (Hsa)

Disease: Diamond-Blackfan anemia 10
A Diamond-Blackfan anemia that has material basis in heterozygous mutation in the RPS26 gene on chromosome 12q13.2.
Identifier: DOID:0111888
Synonyms: DBA10; RPS26-RELATED CONDITION; RPS26-related Diamond-Blackfan anemia
Parent terms: is a autosomal dominant disease; is a Diamond-Blackfan anemia
